Organism: Homo sapiens
Source: miEAA, miRPathDB GO Molecular function mature

microRNAs (24):
- hsa-miR-1-3p
- hsa-miR-125a-5p
- hsa-miR-125b-5p
- hsa-miR-126-3p
- hsa-miR-145-5p
- hsa-miR-155-5p
- hsa-miR-16-5p
- hsa-miR-192-5p
- hsa-miR-200b-3p
- hsa-miR-200c-3p
- hsa-miR-206
- hsa-miR-208a-3p
- hsa-miR-208b-3p
- hsa-miR-21-5p
- hsa-miR-214-3p
- hsa-miR-215-5p
- hsa-miR-218-5p
- hsa-miR-222-3p
- hsa-miR-2909
- hsa-miR-29c-5p
- hsa-miR-34a-5p
- hsa-miR-429
- hsa-miR-451a
- hsa-miR-96-5p

microRNA set: hydrolase activity
